Transcription factor: HOXC11 (homeobox C11)
Species: Homo sapiens
Database: TFLink, small- and large-scale evidence

Targets (51):
ACBD6, BUD31, CACYBP, CCDC14, CCL5, CCNB1IP1, CENPL, CEP85, CPEB4, DARS2, DNAJB4, DUSP6, EEF1A1, ELAVL4, ERCC1, ESR1, GARS1, GCDH, GCNT3, GGCX, GIPC2, GPSM3, IL10, INTS4, ISY1,
LCT, MRPL18, MRPL33, NAV1, NCOA1, NIF3L1, ODR4, PDAP1, PMEL, PPIL3, PTGS2, RAB14, RAB5B, RPL7, S100B, SASS6, SLC3A2, SUGT1, TBX3, TCP1, TERT, TIGD4, TIMM8A, TPR, TRMT13,
USO1
